Non-switched memory B cell, Blood
Homo sapiens, CellMarker 2.0

Papers: T cell characteristics associated with toxicity to immune checkpoint blockade in patients with melanoma. Nature medicine 2022 (PMID 35027754)
Tissue: Blood
Condition: normal

Marker genes (3):
- IgD: experiment (PMID 35027754)
- CD19 (CD19 molecule): experiment (PMID 35027754)
- CD27 (CD27 molecule): experiment (PMID 35027754)
